Clvs1
Mus musculus, miEAA, miRTarBase mature

microRNAs (7):
- mmu-miR-466i-5p
- mmu-miR-466k
- mmu-miR-3102-5p
- mmu-miR-466d-5p
- mmu-miR-466l-5p
- mmu-miR-1188-5p
- mmu-miR-296-3p
